microRNA set: AC004893.11
Species: Homo sapiens
Database: miEAA, NPInter precursor

microRNAs (1):
- hsa-mir-30c-1
